Organism: Mus musculus
Source: MSigDB 2026.2.Mm, GO biological process

Members (519):
Abcb10, Abcg2, Abi1, Acin1, Actn1, Acvr1b, Acvr2a, Adam8, Adar, Add1, Adgrf4, Adgrf5, Adipoq, Ahsp, Alas2, Ank1, Ankrd54, Anxa2, Ap3b1, Apc, Apcs, App, Arid3c, Arid4a, Asxl2,
Atp5if1, Atp6ap1, Atraid, B2m, Bap1, Batf, Batf2, Batf3, Bbln, Bcl6, Bloodlinc, Blvrb, Bmp2, Bmp4, Bpgm, Brd1, C1qc, Calca, Calcr, Camk4, Car2, Cartpt, Casp3, Casp8, Cbfa2t3,
Cbfb, Ccdc39, Ccl19, Ccl21b, Ccl3, Ccl5, Ccl9, Ccn4, Ccr1, Ccr1l1, Ccr7, Ccser1, Cd101, Cd109, Cd300lf, Cd4, Cd74, Cd81, Cdan1, Cdc73, Cdin1, Cdk5rap3, Cdk6, Cdkn1c, Cdkn2b,
Ceacam1, Cebpa, Cebpb, Cebpe, Cebpg, Cflar, Chmp5, Chuk, Cib1, Cited2, Cldn18, Clec1b, Clec2d, Clec2g, Clec2i, Clec5a, Clpb, Cnot4, Coro1c, Crb1, Creb1, Csf1, Csf1r, Csf2, Csf3,
Csf3r, Ctnnb1, Ctnnbip1, Ctr9, Cul4a, Dab2, Dcstamp, Dhrs7b, Diaph3, Dlk1, Dll1, Dmtn, Dnase2a, Dyrk3, Eeig1, Efna2, Ehbp1l1, Eif2ak1, Eif6, Enpp1, Ep300, Epas1, Epha2, Epo, Epsti1,
Ercc2, Erfe, Esrra, Ets1, Etv2, Evi2b, Exoc6, F2rl1, Fabp1, Fadd, Fam20c, Fam210b, Fam3c, Farp2, Fas, Fasn, Faxdc2, Fbn1, Fbxw7, Fcer1g, Fech, Fes, Fgfr3, Fli1, Flna,
Flvcr1, Fos, Fosl2, Foxo3, Foxp1, Fshb, Fshr, Fstl3, G6pd2, G6pdx, Gab2, Gab3, Gabpa, Gata1, Gata2, Gata3, Gba1, Gfi1b, Gimap3, Gimap5, Glo1, Glul, Gm12610, Gm15915, Gmpr2,
Gnas, Gp1ba, Gp1bb, Gp5, Gp9, Gpc3, Gpr137, Gpr137b, Gpr171, Gpr183, Gpr55, Gpr68, Gsk3b, Gulp1, Gusb, Hax1, Hba-a1, Hba-x, Hbb-bh1, Hbb-bs, Hbb-y, Hbq1a, Hbq1b, Hcls1, Hdac6,
Heatr3, Hemgn, Hhex, Hif1a, Hmga1, Hmgb1, Hmgb2, Hmgb3, Hnrnpu, Hoxa5, Hoxa7, Hoxa9, Hoxb7, Hoxb8, Hscb, Hsf1, Hspa1a, Hspa1b, Hspa9, Id2, Ifi207, Ifnb1, Ifng, Ift80, Ighe,
Igsf23, Ikzf1, Il12b, Il15, Il17a, Il17c, Il1rl1, Il20, Il23a, Il25, Il3, Il31ra, Il33, Il34, Il3ra, Il4, Il5, Il5ra, Inhba, Inpp4b, Inpp5d, Ireb2, Irf4, Irf8, Irf9,
Isg15, Itga9, Itgam, Itgb1, Itgb6, Itgb8, Itpkb, Jag1, Jagn1, Jak2, Jmjd6, Jun, Junb, Kat6a, Kat7, Kat8, Kcnq1, Kdm1a, Kit, Kitl, Klf1, Klf10, Klf13, Klf2, Kmt2e,
L3mbtl1, L3mbtl3, Large1, Lbr, Ldb1, Lef1, Leo1, Lif, Lipa, Lmo2, Lox, Lrrc17, Lrrk1, Ltbr, Ltf, Lyar, Lyn, Maea, Maf, Mafb, Mapk14, Mb, Med1, Mef2c, Meis1,
Meis2, Mfap2, Mfhas1, Mfsd8, Mir122, Mir125a, Mir144, Mir146, Mir223, Mir25, Mir451a, Mir451b, Mitf, Mpig6b, Mpl, Mtor, Mturn, Mxra7, Myb, Myc, Myd88, Myh9, Naglu, Nbeal2, Nckap1l,
Ncoa6, Ncor1, Ndfip1, Ndp, Nedd9, Nemp1, Nf1, Nfatc1, Nfe2l1, Nfix, Nfkbia, Ninj1, Nkap, Nkx2-3, Nme1, Notch2, Npm1, Nr3c1, Nrros, Ocstamp, Oscar, Ostm1, P2rx5, P4htm, Pabpc4,
Paf1, Pafah1b1, Pf4, Pias3, Pik3r1, Pilrb1, Pip4k2a, Pir, Pirb, Pithd1, Pknox1, Pla2g10, Pla2g3, Plcb1, Plek2, Plscr1, Pml, Pou4f1, Pou4f2, Pparg, Ppargc1b, Ppp3ca, Prdm16, Prdx3, Prkca,
Prkdc, Prkx, Prmt1, Prtn3, Prxl2a, Psen1, Psen2, Ptk2b, Ptpn11, Ptpn2, Ptpn6, Ptprj, Qki, Rab44, Rab7b, Rabgap1l, Rac1, Rac2, Racgap1, Rara, Rarg, Rassf2, Rb1, Rbfox2, Rbm15,
Rbp1, Rbpj, Rcor1, Relb, Rhag, Rhd, Ripk1, Rnf41, Ror2, Rps14, Rps19, Rps6, Rptor, Runx1, Rxra, Sbno2, Scin, Selenow, Senp1, Setd1a, Sfrp1, Sfxn1, Sh2b3, Sh3pxd2a, Siglec15,
Sirt1, Skic8, Slc11a2, Slc1a5, Slc25a38, Slc25a40, Slc25a5, Slc4a1, Slc4a2, Slc9b2, Smad5, Smap1, Smarca4, Smim1, Snx10, Socs1, Sox6, Sp1, Sp3, Spi1, Spib, Src, Srf, Srp54a, Srp54c,
Stac2, Stap1, Stat1, Stat3, Stat5a, Stat5b, Tal1, Taok3, Tcea1, Tcirg1, Tcta, Tesc, Tet2, Tfe3, Tfrc, Tgfb1, Tgfbr2, Tgfbr3, Thoc5, Thpo, Thra, Tifab, Tirap, Tjp2, Tlr2,
Tlr4, Tm4sf19, Tmem14c, Tmem178, Tmem64, Tmod3, Tnf, Tnfaip6, Tnfrsf11a, Tnfrsf11b, Tnfsf11, Tnfsf9, Tob2, Tpm4, Traf6, Trem2, Trf, Trib1, Trim10, Trim58, Tspan2, Tspo2, Tubb1, Twist2, Tyrobp,
Uba5, Ubash3b, Ubd, Ucp2, Ufl1, Vegfa, Vps13a, Vps33a, Vps33b, Vps54, Wasf2, Wdr1, Ypel4, Zbtb46, Zbtb7a, Zfp36, Zfp36l1, Zfp385a, Zfpm1

Gene set: GOBP_MYELOID_CELL_DIFFERENTIATION
myeloid cell differentiation
Exact source: GO:0030099
